Erythrocyte progenitor cell, Pluripotent stem cell
Mus musculus, CellMarker 2.0

Papers: Single-cell RNA-seq reveals a concomitant delay in differentiation and cell cycle of aged hematopoietic stem cells. BMC biology 2021 (PMID 33526011)
Tissue: Pluripotent stem cell
Condition: normal

Marker genes (1):
- Gata1 (GATA binding protein 1): experiment (PMID 33526011)
